NF-kappa-B-activating kinase (TBK1)
Therapeutic Target Database, patented-recorded target

Gene: TBK1
Synonyms: TANK-binding kinase 1; T2K; Serine/threonine-protein kinase TBK1; NAK
Class: Kinase
EC number: EC 2.7.11.1
Function: Following activation of toll-like receptors by viral or bacterial components, associates with TRAF3 and TANK and phosphorylates interferon regulatory factors (IRFs) IRF3 and IRF7 as well as DDX3X. This activity allows subsequent homodimerization and nuclear translocation of the IRFs leading to transcriptional activation of pro-inflammatory and antiviral genes including IFNA and IFNB. In order to establish such an antiviral state, TBK1 form several different complexes whose composition depends on the type of cell and cellular stimuli. Plays a key role in IRF3 activation: acts by first phosphorylating innate adapter proteins MAVS, TMEM173/STING and TICAM1 on their pLxIS motif, leading to recruitment of IRF3, thereby licensing IRF3 for phosphorylation by TBK1. Phosphorylated IRF3 dissociates from the adapter proteins, dimerizes, and then enters the nucleus to induce expression of interferons. Thus, several scaffolding molecules including FADD, TRADD, MAVS, AZI2, TANK or TBKBP1/SINTBAD can be recruited to the TBK1-containing-complexes. Under particular conditions, functions as a NF-kappa-B effector by phosphorylating NF-kappa-B inhibitor alpha/NFKBIA, IKBKB or RELA to translocate NF-Kappa-B to the nucleus. Restricts bacterial proliferation by phosphorylating the autophagy receptor OPTN/Optineurin on 'Ser-177', thus enhancing LC3 binding affinity and antibacterial autophagy. Phosphorylates SMCR8 component of the C9orf72-SMCR8 complex, promoting autophagosome maturation. Phosphorylates and activates AKT1. Seems to play a role in energy balance regulation by sustaining a state of chronic, low-grade inflammation in obesity, wich leads to a negative impact on insulin sensitivity. Attenuates retroviral budding by phosphorylating the endosomal sorting complex required for transport-I (ESCRT-I) subunit VPS37C. Phosphorylates Borna disease virus (BDV) P protein. Plays an essential role in the TLR3- and IFN-dependent control of herpes virus HSV-1 and HSV-2 infections in the central nervous system. Serine/threonine kinase that plays an essential role in regulating inflammatory responses to foreign agents.

Drugs by highest clinical status
Patented: PMID26293650-Compound-34 (inhibitor); PMID26293650-Compound-35 (inhibitor); Pyrimidinyl compound 4 (inhibitor); Aminopyrimidine derivative 10 (inhibitor); Pyrimidinyl compound 7 (inhibitor); Pyrimidinyl compound 1 (inhibitor); Aminopyrimidine derivative 7 (inhibitor); Pyrimidinyl compound 3 (inhibitor); Aminopyrimidine derivative 9 (inhibitor); Pyrimidinyl compound 2 (inhibitor); Aminopyrimidine derivative 8 (inhibitor); Pyrimidinyl compound 6 (inhibitor); Aminopyrimidine derivative 6 (inhibitor); Pyrimidinyl compound 5 (inhibitor)
Investigative: MRT67307 (inhibitor); PMID23099093C17d (inhibitor)
